GO term: calcium ion transport into cytosol
Species: Macaca mulatta
Database: Gene Ontology annotations
Description: The directed movement of calcium ions (Ca2+) into the cytosol.
Identifier: GO:0060402
Parent terms: is a positive regulation of cytosolic calcium ion concentration; is a calcium ion transmembrane import into cytosol
Aspect: biological process
Evidence codes: IBA biological aspect of ancestor; IEA electronic annotation

Genes annotated directly (2):
- CACNA1G (calcium voltage-gated channel subunit alpha1 G): involved in, IBA
- CACNA1I (calcium voltage-gated channel subunit alpha1 I): involved in, IBA

Genes annotated directly: involved in, IEA (5):
- JPH1 (junctophilin 1)
- JPH2 (junctophilin 2)
- RYR2 (ryanodine receptor 2)
- JPH3 (junctophilin 3)
- JPH4 (junctophilin 4)
